Disease: vulva cancer
Species: Rattus norvegicus
Database: Alliance of Genome Resources disease annotations
Description: A female reproductive organ cancer that is located in the vulva.
Identifier: DOID:1245
Synonyms: cancer of the vulva; cancer of vulva; Ca vulva; malignant neoplasm of vulva; malignant tumor of vulva; malignant vulvar tumor
Parent terms: is a female reproductive organ cancer; is a Vulvar Neoplasms
Child terms with annotated genes: vulva carcinoma (5)
Evidence codes: IEA electronic annotation

Associated genes (8):
- Mmp13 (matrix metallopeptidase 13): marker via orthology, IEA based on MMP13 (Hsa)
- RT1-Db1 (RT1 class II, locus Db1): implicated via orthology, IEA based on HLA-DRB1 (Hsa)
- Akt1 (AKT serine/threonine kinase 1): marker via orthology, IEA based on AKT1 (Hsa)
- RT1-Bb (RT1 class II, locus Bb): implicated via orthology, IEA based on HLA-DQB1 (Hsa)
- RT1-B (RT1 class II, locus B): implicated via orthology, IEA based on HLA-DQB1 (Hsa)
- RT1-Db2 (RT1 class II, locus Db2): implicated via orthology, IEA based on HLA-DRB1 (Hsa)
- Nos3 (nitric oxide synthase 3): implicated via orthology, IEA based on NOS3 (Hsa)
- RT1-CE16 (RT1 class I, locus CE16): implicated via orthology, IEA based on HLA-A (Hsa)

Further genes annotated to more specific terms (5):
Cdc25a, Cdc25b, Cdc25c, Sfn, Sfnl1
